Compound: PD228031
Species: Homo sapiens
Database: Probes & Drugs

Targets (4):
- CYP1A2 (cytochrome P450 family 1 subfamily A member 2): biochemical pActivity 5.75
- CYP2C19 (cytochrome P450 family 2 subfamily C member 19): biochemical pActivity 4.7
- FTL (ferritin light chain): biochemical pActivity 4.55
- HPGD (15-hydroxyprostaglandin dehydrogenase): biochemical pActivity 4.55
